Organism: Homo sapiens
Source: Harmonizome dataset GO Biological Process Annotations
Set type: biological process
Association: gene-biological process associations from curated gene annotations
Measurement: association by literature curation

Genes (21):
- NAGA (alpha-N-acetylgalactosaminidase)
- GBA3 (glucosylceramidase beta 3 (gene/pseudogene))
- HEXB (hexosaminidase subunit beta)
- GBA1 (glucosylceramidase beta 1)
- SMPD1 (sphingomyelin phosphodiesterase 1)
- NEU2 (neuraminidase 2)
- NEU4 (neuraminidase 4)
- ACER1 (alkaline ceramidase 1)
- SGPL1 (sphingosine-1-phosphate lyase 1)
- GLA (galactosidase alpha)
- SMPDL3B (sphingomyelin phosphodiesterase acid like 3B)
- ENPP7 (ectonucleotide pyrophosphatase/phosphodiesterase 7)
- SPHK1 (sphingosine kinase 1)
- SMPD4 (sphingomyelin phosphodiesterase 4)
- GALC (galactosylceramidase)
- GBA2 (glucosylceramidase beta 2)
- SMPD3 (sphingomyelin phosphodiesterase 3)
- SMPDL3A (sphingomyelin phosphodiesterase acid like 3A)
- NEU3 (neuraminidase 3)
- PPT1 (palmitoyl-protein thioesterase 1)
- GM2A (ganglioside GM2 activator)

Gene set: sphingolipid catabolic process
The chemical reactions and pathways resulting in the breakdown of sphingolipids, any of a class of lipids containing the long-chain amine diol sphingosine or a closely related base (a sphingoid). (Gene Ontology, GO_0030149)
Link: http://amigo.geneontology.org/amigo/term/GO:0030149
